# pyramidal

Organism: Homo sapiens
Source: Harmonizome dataset GeneRIF Biological Term Annotations
Set type: biological term
Association: gene-biological term associations from literature-supported statements describing functions of genes
Measurement: association by literature curation

Genes (69):
- ABCC1 (ATP binding cassette subfamily C member 1 (ABCC1 blood group))
- ABL1 (ABL proto-oncogene 1, non-receptor tyrosine kinase)
- ADAM15 (ADAM metallopeptidase domain 15)
- ADAMTS4 (ADAM metallopeptidase with thrombospondin type 1 motif 4)
- APP (amyloid beta precursor protein)
- ATP13A2 (ATPase cation transporting 13A2)
- BCL11A (BCL11 transcription factor A)
- BDNF (brain derived neurotrophic factor)
- BSCL2 (BSCL2 lipid droplet biogenesis associated, seipin)
- CCK (cholecystokinin)
- CHRNA3 (cholinergic receptor nicotinic alpha 3 subunit)
- CHRNA4 (cholinergic receptor nicotinic alpha 4 subunit)
- CHRNA7 (cholinergic receptor nicotinic alpha 7 subunit)
- CHRNB2 (cholinergic receptor nicotinic beta 2 subunit)
- CHRNB4 (cholinergic receptor nicotinic beta 4 subunit)
- CYP19A1 (cytochrome P450 family 19 subfamily A member 1)
- DAGLA (diacylglycerol lipase alpha)
- DCX (doublecortin)
- EIF2AK2 (eukaryotic translation initiation factor 2 alpha kinase 2)
- FBXO7 (F-box protein 7)
- FMR1 (fragile X messenger ribonucleoprotein 1)
- GABRA1 (gamma-aminobutyric acid type A receptor subunit alpha1)
- GCK (glucokinase)
- GCKR (glucokinase regulator)
- GDAP1 (ganglioside induced differentiation associated protein 1)
- GFAP (glial fibrillary acidic protein)
- GJB1 (gap junction protein beta 1)
- GRIA2 (glutamate ionotropic receptor AMPA type subunit 2)
- GRIN2A (glutamate ionotropic receptor NMDA type subunit 2A)
- GRIN2B (glutamate ionotropic receptor NMDA type subunit 2B)
- HTR1A (5-hydroxytryptamine receptor 1A)
- HTR2A (5-hydroxytryptamine receptor 2A)
- HTR6 (5-hydroxytryptamine receptor 6)
- KCNJ6 (potassium inwardly rectifying channel subfamily J member 6)
- KRIT1 (KRIT1 ankyrin repeat containing)
- LIMK1 (LIM domain kinase 1)
- MAPT (microtubule associated protein tau)
- MBP (myelin basic protein)
- MECP2 (methyl-CpG binding protein 2)
- MET (MET proto-oncogene, receptor tyrosine kinase)
- NDRG2 (NDRG family member 2)
- NTN1 (netrin 1)
- PANX1 (pannexin 1)
- PLA2G6 (phospholipase A2 group VI)
- PLCB1 (phospholipase C beta 1)
- PLP2 (proteolipid protein 2)
- POMT1 (protein O-mannosyltransferase 1)
- PSEN1 (presenilin 1)
- PTGES2 (prostaglandin E synthase 2)
- PTGES3 (prostaglandin E synthase 3)
- PTGS2 (prostaglandin-endoperoxide synthase 2)
- RAD23A (RAD23 nucleotide excision repair protein A)
- RTN3 (reticulon 3)
- RTN4 (reticulon 4)
- RTN4R (reticulon 4 receptor)
- SCN8A (sodium voltage-gated channel alpha subunit 8)
- SCNN1D (sodium channel epithelial 1 subunit delta)
- SLC1A2 (solute carrier family 1 member 2)
- SLC1A3 (solute carrier family 1 member 3)
- SLC6A3 (solute carrier family 6 member 3)
- SPG11 (SPG11 vesicle trafficking associated, spatacsin)
- SPP1 (secreted phosphoprotein 1)
- SRGAP2 (SLIT-ROBO Rho GTPase activating protein 2)
- TAC1 (tachykinin precursor 1)
- TGFB1I1 (transforming growth factor beta 1 induced transcript 1)
- TP63 (tumor protein p63)
- TP73 (tumor protein p73)
- UBE3A (ubiquitin protein ligase E3A)
- VSNL1 (visinin like 1)
